Gene list: PMC3159106__F3
Species: Homo sapiens
Database: Harmonizome dataset PFOCR Pathway Figure Associations 2024
Description: TLRs crosstalk with the phosphoinositide 3-kinase (PI3K) signaling pathway (Pathway Figure Optical Character Recognition, )
Study: PMC3159106
Link: https://pfocr.wikipathways.org/figures/PMC3159106__F3.html
Set type: pathway
Association: protein-pathway associations extracted from figures in published literature
Measurement: association by literature curation

Genes (7):
MTOR, MYD88, TAB2, TAB3, TLR2, TLR4, TRAF6
